Decreased platelet thromboxane A2 receptor
Homo sapiens, Human Phenotype Ontology gene annotations

Decreased cell membrane concentration of thromboxane A2 receptor that is stimulated by thromboxane A2 (TBXA2).

Identifier: HP:0031124
Parent terms: is a Abnormal platelet membrane protein expression

Genes with this phenotype in their diseases (1):
- TBXA2R (thromboxane A2 receptor): bleeding disorder, platelet-type, 13, susceptibility to (OMIM:614009)
